GO term: cell surface toll-like receptor signaling pathway
Species: Sus scrofa
Database: Gene Ontology annotations
Description: The series of molecular signals initiated by a ligand binding to a cell surface pattern recognition receptor (PRR) of the toll-like family.
Identifier: GO:0140895
Synonyms: cell surface TLR signaling pathway
Parent terms: is a cell surface pattern recognition receptor signaling pathway
Child terms with annotated genes: toll-like receptor 2 signaling pathway (5); toll-like receptor 4 signaling pathway (21); toll-like receptor 5 signaling pathway (2)
Aspect: biological process
Evidence codes: IEA electronic annotation

Genes annotated directly (1):
- RIPK2 (receptor interacting serine/threonine kinase 2): involved in, IEA

Further genes annotated to more specific terms (24):
- AP3B1 (adaptor related protein complex 3 subunit beta 1)
- CHUK (component of inhibitor of nuclear factor kappa B kinase complex)
- HMGB1 (high mobility group box 1)
- IRAK1 (interleukin 1 receptor associated kinase 1)
- IRAK2 (interleukin 1 receptor associated kinase 2)
- IRF3 (interferon regulatory factor 3)
- MYD88 (MYD88 innate immune signal transduction adaptor)
- NFKBIA (NFKB inhibitor alpha)
- NMI (N-myc and STAT interactor)
- OAS1 (2'-5'-oligoadenylate synthetase 1)
- PIK3AP1 (phosphoinositide-3-kinase adaptor protein 1)
- PRKCE (protein kinase C epsilon)
- RAB11FIP2 (RAB11 family interacting protein 2)
- RELA (RELA proto-oncogene, NF-kB subunit)
- S100A14 (S100 calcium binding protein A14)
- SCIMP (SLP adaptor and CSK interacting membrane protein)
- TBK1 (TANK binding kinase 1)
- TIRAP (TIR domain containing adaptor protein)
- TLR2 (toll like receptor 2)
- TLR4 (toll like receptor 4)
- TLR5 (toll like receptor 5)
- TNIP2 (TNFAIP3 interacting protein 2)
- TNIP3 (TNFAIP3 interacting protein 3)
- TRAF6 (TNF receptor associated factor 6)
